# positive regulation of histone H4-K16 acetylation

Organism: Homo sapiens
Source: miEAA, miRPathDB GO Biological process mature

microRNAs (1):
hsa-miR-21-5p
